# magnesium:sodium antiporter activity

Organism: Sus scrofa
Source: Gene Ontology annotations
Aspect: molecular function
Evidence codes: IEA electronic annotation

Catalysis of the reaction: Na+(in) + Mg2+(out) = Na+(out) + Mg2+(in).

Genes annotated directly (2):
- SLC41A1 (solute carrier family 41 member 1): enables, IEA
- SLC41A3 (solute carrier family 41 member 3): enables, IEA

Identifier: GO:0061768
Parent terms: is a sodium ion transmembrane transporter activity; is a magnesium ion transmembrane transporter activity; is a metal cation:monoatomic cation antiporter activity
